# PRPF4B (pre-mRNA processing factor kinase PRP4K)

Organism: Homo sapiens
Source: KEA3, Cheng.PPI library
Content: binding partners compiled by Cheng and colleagues

Interacting proteins (15):
- ARRB1 (arrestin beta 1)
- ARRB2 (arrestin beta 2)
- HSPB3 (heat shock protein family B (small) member 3)
- KLF13 (KLF transcription factor 13)
- PNN (pinin, desmosome associated protein)
- POLR3F (RNA polymerase III subunit F)
- PRPF4 (pre-mRNA splicing tri-snRNP complex factor PRPF4)
- RBM23 (RNA binding motif protein 23)
- RNPS1 (RNA binding protein with serine rich domain 1)
- RRP1B (ribosomal RNA processing 1B)
- SIRT7 (sirtuin 7)
- SRSF1 (serine and arginine rich splicing factor 1)
- SUMO2 (small ubiquitin like modifier 2)
- USP39 (ubiquitin specific peptidase 39)
- YWHAG (tyrosine 3-monooxygenase/tryptophan 5-monooxygenase activation protein gamma)
